Organism: Homo sapiens
Source: miEAA, NPInter mature

microRNAs (73):
- hsa-miR-320e
- hsa-miR-181c-3p
- hsa-miR-187-3p
- hsa-miR-377-3p
- hsa-miR-3133
- hsa-miR-505-3p
- hsa-miR-625-3p
- hsa-miR-513b-5p
- hsa-miR-3163
- hsa-miR-624-3p
- hsa-miR-196b-3p
- hsa-miR-520d-3p
- hsa-miR-589-3p
- hsa-miR-765
- hsa-miR-29c-3p
- hsa-miR-495-3p
- hsa-miR-139-3p
- hsa-miR-338-3p
- hsa-miR-519b-3p
- hsa-miR-7-1-3p
- hsa-miR-374a-3p
- hsa-miR-125b-2-3p
- hsa-miR-526b-3p
- hsa-miR-501-3p
- hsa-miR-1270
- hsa-miR-150-3p
- hsa-miR-1287-5p
- hsa-miR-93-3p
- hsa-miR-1299
- hsa-miR-16-2-3p
- hsa-miR-9-3p
- hsa-miR-4328
- hsa-miR-449b-3p
- hsa-miR-548b-3p
- hsa-miR-2115-3p
- hsa-miR-20a-3p
- hsa-miR-7-2-3p
- hsa-miR-137-3p
- hsa-miR-4307
- hsa-miR-106b-3p
- hsa-miR-17-3p
- hsa-miR-20b-3p
- hsa-miR-3131
- hsa-miR-519c-3p
- hsa-miR-29a-3p
- hsa-miR-1197
- hsa-miR-28-3p
- hsa-miR-3065-3p
- hsa-miR-410-3p
- hsa-miR-374b-3p
- hsa-miR-195-3p
- hsa-miR-519a-3p
- hsa-miR-4262
- hsa-miR-421
- hsa-miR-29b-2-5p
- hsa-miR-4316
- hsa-miR-1224-3p
- hsa-miR-582-3p
- hsa-miR-181a-3p
- hsa-miR-181b-5p
- hsa-miR-3182
- hsa-miR-3143
- hsa-miR-223-3p
- hsa-miR-1207-3p
- hsa-miR-106a-3p
- hsa-miR-519d-3p
- hsa-miR-875-3p
- hsa-miR-1263
- hsa-miR-524-3p
- hsa-miR-181d-5p
- hsa-miR-342-3p
- hsa-miR-664a-3p
- hsa-miR-611

microRNA set: C11orf87
